immunodeficiency 28
Xenopus laevis, Alliance of Genome Resources disease annotations

A primary immunodeficiency disease characterized by increased susceptibility to mycobacterial disease, high levels of IFNG in the plasma, and absence of cellular response to IFNG that has material basis in homozygous or compound heterozygous mutation in the IFNGR2 gene on chromosome 21q22.11.

Identifier: DOID:0111995
Synonyms: IFNGR2 deficiency; IMD28; immunodeficiency 28, mycobacteriosis; immunodeficiency 28, mycobacteriosis, autosomal recessive; Mendelian susceptibility to mycobacterial diseases due to complete IFNgammaR2 deficiency; Mendelian susceptibility to mycobacterial diseases due to complete interferon gamma receptor 2 deficiency
Parent terms: is a autosomal recessive disease; is a primary immunodeficiency disease
Evidence codes: IEA electronic annotation

Associated genes (2):
- ifngr2.S (interferon gamma receptor 2 (interferon gamma transducer 1), gene 1 S homeolog): implicated via orthology, IEA based on IFNGR2 (Hsa)
- ifngr2.L (interferon gamma receptor 2 (interferon gamma transducer 1), gene 1 L homeolog): implicated via orthology, IEA based on IFNGR2 (Hsa)
